MAFK GM12878 HG19
Homo sapiens, ChEA3, ENCODE ChIP-seq library

Content: genes bound by the factor in one ENCODE ChIP-seq experiment

Putative targets (172):
ALDH1B1, SCYL3, OR3A3, NPC2, EXOC8, FGF11, CNOT7, GDI2, ROPN1L, MIR25, MST1P2, RNF139, TBC1D2B, SSU72, ZNF718, GET4, LRRC61, MCMBP, RNPEP, NFKB1, CFL1, ZNF595, INVS, TEC, FNDC3B,
MGAT4C, PCYOX1L, GTF2E1, MUS81, SELENOP, SHBG, PRPF40A, APRT, PRDM1, ISCA2, SNX24, SEPTIN7P9, ATG2B, ISX, DOK4, STAU1, PF4V1, RAB39B, UBALD1, MIR1468, CFAP74, ERP44, CCR10, TSHR, MIR4736,
TRAFD1, RABL3, VPS37A, H4C16, MAD1L1, DHX40, CD320, OR5AN1, MIR1-2, SNORD17, FARP2, SREK1IP1, SUPT7L, GSTA1, PARP1, RARS1, SPOPL, LRRC58, GAPDH, DNAJB4, CPO, WDFY1, TIAL1, POLR3G, MBLAC2,
MAP1LC3B2, PTRH2, SLC10A7, MIR93, FOXP4, DOCK7, ACTB, UROD, MANBA, RYR1, PEX26, MIR4531, CCDC69, IL15, TTR, AHSG, SECTM1, CD300A, TMEM37, ALDH9A1, SLC16A3, SSR1, APOBEC3A, GNAL, IL10,
CLEC7A, HAO2, STYK1, SLC25A40, COX16, NUDT6, KRT6C, DYNC1H1, VIM, NFIA, SEPTIN12, GIMAP8, MYOT, RASAL1, CAPNS2, IGF1, FLI1, ADRA1A, BLMH, USP51, OR2F2, SCAND1, TRPV3, MAPK6, STEAP1,
MIR142, NUP62CL, SLC4A1AP, DNAJB12, FBXO4, TYMS, LOXL3, PLA2G6, UBE2L6, SEZ6, ERVV-1, WDR35, ARHGEF9, BEND7, ANG, DBF4, RBM5, CWC27, AFG2A, ZNF3, ADRM1, C3AR1, HECTD3, WDR1, SESN3,
MIR3924, ASPM, PLEKHH3, LBR, TVP23A, NTNG1, ARID4A, ZNF233, MIR106B, SLC25A20, VMP1, SPOCK1, RYBP, RNASE4, COL16A1, PSMA3-AS1, ARRDC3, NAA38, FTX, ILF3, KRAS, PPBPP2
